resistance to chemicals: increased (antimycin A)
Candida albicans SC5314, Candida Genome Database phenotype annotations

Parent terms: is a resistance to chemicals: increased

Genes whose perturbation gives this phenotype (1):
- ACE2 (DNA-binding transcription factor): null, homozygous diploid, classical genetics PMID:16998073
